ZNF808 (zinc finger protein 808)
Homo sapiens, ChEA3 tissue library, adipose

Content: genes co-expressed with the factor in samples of this tissue

Co-expressed genes (300):
GPATCH2L, ZNF611, MCPH1, ZNF141, HMBOX1, HERC1, TULP4, ZNF708, TTC21B, BIRC6, IGFL4, ZNF442, ATAD2B, PUS7L, INO80D, CTD-2554C21.2, SLC22A25, DDHD1, LONP2, TET1, ZNF587B, ERCC6L2, SNX18P3, BRWD1, NOTCH2NLA,
ZNF417, ZNF701, KDM5A, PFN1P2, KIAA0825, DMXL1, ADAM20, SBF2, ZNF586, ZBTB37, MCM9, HELZ, ADAM32, RP5-1021I20.4, BX004987.1, DNM1P51, HLA-DPB2, RP11-9J18.1, RP11-646I6.3, SPG11, DLEU1, ZC3H6, DIP2C-AS1, WDFY3, RP11-453N18.1,
CEP350, SMG1P1, CPLANE1, CHD9, EDRF1, KCNV1, BAZ2B, ZNF573, PRDM5, ZNF264, ALMS1, BDP1, ZNF782, ZNF81, APLF, TIGD1, SMG1, RBM12B, LRIG2, ZNF780A, BEAN1, USF3, ANKRD26, MAGI2, SHPRH,
UHRF2P1, RAD9B, PLEKHM3, VPS13C, SMG1P5, EPC1, HSD17B2, ZBED6, TPH2, ZNF773, B4GALNT2, BMS1P1, BLTP1, ZNF805, VPS13A, ZNF626, ZNF675, PRICKLE2, TMEM161B, ZNF236, RP11-33B1.1, CEP152, ASH1L, AP000769.1, ERVW-1,
GIGYF2, SMIM8, GANC, AVL9, WRN, CROCCP3, CCDC169, ZNF407, ZNF91, KMT2C, ZNF484, ZNF552, CLASP2, ZNF280D, ZNF429, ZNF555, VPS13D, WHAMMP3, SETX, ZNF292, SMAD2, LRRC37A4P, ZNF765, TAOK1, ZNF543,
MTAP, ZNF780B, CRYBG3, MED13, INVS, TAF1, KIF27, EFCAB13, PGBD2, TTN, TOGARAM1, ZNF101P2, ZNF776, ZNF714, ATF7IP, NBEAL1, ZNF814, USP34, SMG1P3, ZNF19, USP31, CFL1P1, TIMM23B, CCDC148, POLR1HASP,
ZNF549, RP11-454F8.2, SERPINA10, DIS3L2, MYCBP2, CDK12, RIF1, ULK4, SCG3, SCART1, CSMD3, INSL6, USP3, LNPEP, ZNF471, MPV17L, CAPS2, UTRN, MKLN1, RP11-1023L17.1, HOOK3, UBR5, CYP46A1, CLOCK, CCSER1,
KANSL1L, AGO2, ANKRD20A19P, ZNF790, NRDE2, RGSL1, ZNF649, ZNF529, ANKRD20A3P, NBPF1, FCRL5, LCORL, TEX35, CDR1, TRAPPC3L, RP11-124L9.2, RPL23AP32, ZNF493, CCDC7, RELL1, FBXO15, ZNF451, ADGB, LCOR, PRR4,
RP11-177B4.1, PRELID2, SYDE2, TMED8, FMO5, NF1, SUGT1, ZNF525, THSD7A, PHC3, BRAF, CARINH, ZEB2, STX17, ESR2, CC2D2B, UBR3, RP11-551L14.4, TOR1AIP2, BP-2189O9.2, KIAA0586, CHP2, FRYL, SPDYE5, AC096949.1,
NBEA, MDM4, PCNX1, MED13L, MTERF1, ZMYM4, ZNF480, ZNF106, SPDYE1, ZNF717, DDX6, KIF1B, LHFPL5, ZNF891, CH17-472G23.4, USP6NL, RP11-15J10.8, RBMS3, RP11-308D16.2, RP11-386I23.1, THADA, GALR1, RRN3P3, DYNAP, PHF3,
C12orf60, RP11-536C10.3, USP45, ZNF233, NCOR1, XRN1, LRRC37B, GUSBP2, RP3-449O17.1, DIAPH2, KPNA6, CYP4A11, PHF20L1, SRD5A1, ZNF124, CCDC171, RALGAPA1, TUT4, CTD-2666L21.2, AKAP9, RPSAP36, POTEC, RP11-381O7.3, SZT2, RP11-288K12.1,
EML6, OTULIN, ZNF564, ZNF737, PPP6R3, DENND4C, GOLGA2P11, MDN1, KRT18P31, EFCAB5, ZNF595, ZFYVE26, GAPVD1, RPSAP16, HLA-L, ZNF460, CSPG4P11, ANKRD36, FRG1HP, EPPIN, UBE3A, PHB1P12, TSEN2, CHRM5, CATSPERB
